Organism: Homo sapiens
Source: Enrichr library HuBMAP ASCTplusB augmented 2022
Set type: marker genes of a cell type
Resource: https://hubmapconsortium.github.io/ccf-asct-reporter/

Genes (103):
AASS, ABI3BP, ADGRA3, AFDN, AGO1, AMOTL1, ANKIB1, ANKRD17, ANTXR1, APBB2, ARHGEF10, ARHGEF12, ASAP3, C5, CAB39, CACHD1, CDYL, CHD6, CHD8, CHST3, CLASP1, CREBL2, DOCK1, ENAH, EVC,
FAM193A, FARP1, FAT1, FBXL3, FERMT2, FIGN, FOXN3, FOXO3, GIGYF2, GLI3, GOLIM4, GPAM, HEATR5A, HECA, HIP1, HIPK1, IFT88, IL6ST, ITM2B, KCTD12, KCTD3, KDM3A, KDM3B, KIF13A, KLHL27,
LRP6, LRRC1, MACF1, MAP4K4, NADK2, NAV1, NAV2, NBPF10, NBPF14, NHSL1, NOTCH2, OTUD1, PARD3, PARD3B, PDLIM5, PHLPP1, PLEKHG1, PPP2R3A, PRKD1, PTK2, PTPN21, RAP1A, RAP2A, RCBTB2, RDX,
RHOB, RNF169, SBF2, SEC14L1, SETD2, SLC30A1, SLF2, SNRK, SOS2, SOX13, SPAG9, STX12, SUSD6, SWT1, TDRD3, TJP1, TRIP12, TTC23, UBR5, USP34, USP40, YAP1, ZC3H12C, ZNF197, ZNF609,
ZNF621, ZNF81, ZSCAN20

Set: Inh L5-6 VIP COL4A3 - Brain
